Organism: Xenopus tropicalis
Source: Gene Ontology annotations
Aspect: biological process
Evidence codes: IBA biological aspect of ancestor; IEA electronic annotation; ISS sequence or structural similarity

Genes annotated directly (3):
- b3galnt2 (beta-1,3-N-acetylgalactosaminyltransferase 2): acts upstream of or within, ISS | involved in, IBA
- eogt: acts upstream of or within, ISS
- pomgnt2: acts upstream of or within, ISS

Genes annotated directly: acts upstream of or within, IEA (7):
c1galt1c1, galntl6, LOC100486078, pomgnt1, pomt1, pomt2, xxylt1

Genes annotated directly: acts upstream of or within, IEA | involved in, IBA (4):
ogt, galnt10, pomk, galnt7

Genes annotated directly: involved in, IBA (37):
- a4gnt (alpha-1,4-N-acetylglucosaminyltransferase)
- galnt1 (polypeptide N-acetylgalactosaminyltransferase 1)
- galnt11 (polypeptide N-acetylgalactosaminyltransferase 11)
- galnt12 (polypeptide N-acetylgalactosaminyltransferase 12)
- galnt13 (polypeptide N-acetylgalactosaminyltransferase 13)
- galnt14 (polypeptide N-acetylgalactosaminyltransferase 14)
- galnt15 (polypeptide N-acetylgalactosaminyltransferase 15)
- galnt16 (polypeptide N-acetylgalactosaminyltransferase 16)
- galnt17 (polypeptide N-acetylgalactosaminyltransferase 17)
- galnt18 (polypeptide N-acetylgalactosaminyltransferase 18)
- galnt2 (polypeptide N-acetylgalactosaminyltransferase 2)
- galnt3 (polypeptide N-acetylgalactosaminyltransferase 3)
- galnt4 (polypeptide N-acetylgalactosaminyltransferase 4)
- galnt5 (polypeptide N-acetylgalactosaminyltransferase 5)
- galnt6 (polypeptide N-acetylgalactosaminyltransferase 6)
- galnt6.2 (UDP-N-acetyl-alpha-D-galactosamine:polypeptide N-acetylgalactosaminyltransferase 6 (GalNAc-T6), gene 2)
- galnt9 (polypeptide N-acetylgalactosaminyltransferase 9)
- LOC100490508 (alpha-1,4-N-acetylglucosaminyltransferase)
- LOC100490678 (alpha-1,4-N-acetylglucosaminyltransferase)
- LOC100492379 (alpha-1,4-N-acetylglucosaminyltransferase)
- LOC100493218 (alpha-1,4-N-acetylglucosaminyltransferase)
- LOC100493232 (alpha-1,4-N-acetylglucosaminyltransferase)
- LOC100493399
- LOC100493555 (alpha-1,4-N-acetylglucosaminyltransferase-like)
- LOC100493872 (alpha-1,4-N-acetylglucosaminyltransferase)
- LOC100494545 (alpha-1,4-N-acetylglucosaminyltransferase)
- LOC100495967 (alpha-1,4-N-acetylglucosaminyltransferase)
- LOC100497034 (alpha-1,4-N-acetylglucosaminyltransferase)
- LOC100497191 (alpha-1,4-N-acetylglucosaminyltransferase)
- LOC100497665 (alpha-1,4-N-acetylglucosaminyltransferase)
- LOC101733382 (alpha-1,4-N-acetylglucosaminyltransferase)
- LOC101733668 (alpha-1,4-N-acetylglucosaminyltransferase)
- LOC101733902 (alpha-1,4-N-acetylglucosaminyltransferase-like)
- LOC116410858 (alpha-1,4-N-acetylglucosaminyltransferase-like)
- poglut1 (protein O-glucosyltransferase 1)
- st6galnac2 (ST6 (alpha-N-acetyl-neuraminyl-2,3-beta-galactosyl-1,3)-N-acetylgalactosaminide alpha-2,6-sialyltransferase 2)
- znf414 (zinc finger protein 414)

Further genes annotated to more specific terms (48):
b3gat1, b3gat1l, b3gat2, b3gat3, b4gat1, chpf, chpf2, chst3, chst7, chsy1, chsy3, crppa, csgalnact1, csgalnact2, dpm1, ext1, ext2, extl3, fkrp, fut1, fut2, glce, gxylt1, gxylt2, hs2st1,
hs3st1, hs3st1l, hs6st1, hs6st2, hs6st3, large1, large2, LOC100487812, LOC100497569, ndst1, ndst2, ndst3, ndst4, pofut1, pofut2, pxylp1, rxylt1, tmtc1, tmtc2, tmtc3, tmtc4, xylt1, xylt2

GO term: protein O-linked glycosylation
A glycoprotein biosynthetic process starting with the covalent linkage of carbohydrate or carbohydrate derivative unit via a glycosidic bond to the oxygen atom of a serine, threonine, hydroxylysine, hydroxyproline or tyrosine side chain in a protein, which can be further elongated with the sequential addition of sugar units resulting in the formation of a protein O-linked glycan.
Identifier: GO:0006493
Synonyms: protein amino acid O-linked glycosylation
Parent terms: is a glycoprotein biosynthetic process
Child terms with annotated genes: protein O-linked glycosylation via N-acetylgalactosamine (5); protein O-linked glycosylation via mannose (14); protein O-linked glycosylation via fucose (6); protein O-linked glycosylation via glucose (2); protein O-linked glycosylation via xylose (29)
